# negative regulation of bacterial-type flagellum-dependent cell motility

Organism: Escherichia coli K-12
Source: Gene Ontology annotations
Aspect: biological process
Evidence codes: IBA biological aspect of ancestor; IEA electronic annotation; IMP mutant phenotype

Any process that stops, prevents or reduces the frequency, rate or extent of bacterial-type flagellum-dependent cell motility.

Genes annotated directly (8):
- cdgI (putative c-di-GMP binding protein CdgI): acts upstream of or within, IMP PMID:21181144 | involved in, IBA
- dgcJ (diguanylate cyclase DgcJ): acts upstream of or within, IMP PMID:21181144 | involved in, IBA
- dgcN (diguanylate cyclase DgcN): acts upstream of or within, IMP PMID:21181144 | involved in, IBA
- dgcQ (diguanylate cyclase DgcQ): acts upstream of or within, IMP PMID:21181144 | involved in, IBA
- glgS (surface composition regulator): acts upstream of or within, IMP PMID:23537328 | involved in, IEA
- rflP (anti-FlhDC factor RflP): acts upstream of or within, IMP PMID:22461489
- ybjN (protein YbjN): acts upstream of or within, IMP PMID:21980417
- ycgR (flagellar brake protein YcgR): acts upstream of or within, IMP PMID:20303158

Genes annotated directly: involved in, IBA (7):
dgcF, dgcI, dosC, dgcM, dgcP, dgcZ, dgcC

Identifier: GO:1902201
Synonyms: down regulation of bacterial-type flagellar cell motility; down regulation of flagellin-based flagellar cell motility; down-regulation of bacterial-type flagellar cell motility; down-regulation of flagellin-based flagellar cell motility; downregulation of bacterial-type flagellar cell motility; downregulation of flagellin-based flagellar cell motility
Parent terms: is a regulation of bacterial-type flagellum-dependent cell motility; is a negative regulation of cell motility
Regulates: negatively regulates bacterial-type flagellum-dependent cell motility
